Organism: Homo sapiens
Source: ChEA3 tissue library, retina
Content: genes co-expressed with the factor in samples of this tissue

Co-expressed genes (300):
HOXD4, RPL41P2, RP11-592N21.1, AK2, MARS1, FTH1P4, TARS1, FTH1P1, MT1JP, KRT18P15, KLHDC4, UTP4, RPS5P2, GFPT2, RP5-867C24.1, PSAT1P3, RP11-314N13.10, UPP1, RP11-864N7.2, TRIB3, AARS1, NUB1, KRT18P60, AREG, HSPE1P8,
FDPSP7, HOXC8, AC010240.2, RBCK1, DDX27, UTP14A, CDC25B, RCC1, KRT8P31, CCT5, ATG101, ENTPD6, TRIM25, RP11-325E14.5, TERT, DUSP5, ABCF2, ACTG1P10, MTMR12, MYEOV, PABPC1L, TRIML2, KRT18P61, NOC2L, MTHFD1L,
EBNA1BP2, ARHGEF35, LAMB3, AC013467.1, BTF3P6, PRKAG2, RP11-198M15.1, TMEM200B, RP11-391L3.5, FLNB, HELZ2, IFITM9P, EIF3FP1, KRT18P12, EIF5AL1, RP13-39P12.2, NOP2, NAT10, HOXD8, EIF4BP6, EREG, ABTB2, BCAR3, GART, AC068491.3,
NSUN2, CEP72, RP11-466H18.1, RP11-365D23.4, RP11-429A20.2, AL356585.1, AL356585.2, FDPSP3, EIF4BP5, CDCP1, RPS3, RP11-212D19.4, RPL23AP2, YARS1, CTD-2132N18.3, MTG2, WDR70, RP4-583P15.15, RELB, PUS1, PAX8, NIP7, CPNE1, RP11-686G8.1, PLP2,
TPD52L2, IRAK2, CCDC86, AIMP1P2, PSME2, HSP90AB4P, GDF15, NDUFA9P1, RPS26P54, RPL12P14, ARHGEF34P, SLCO4A1, GAPDHP2, OLA1, HOXD9, RAB19, IL6, SF3A3P1, CARS1, CTC-451P13.1, DNAJB6, HOXC6, PTRH2, GNL3L, LDHAP2,
CDC42P1, YBX1P1, CLDN1, EID3, SKAP2, OSMR, RP11-571F15.3, CFL1P5, RP11-87N3.6, PISD, EIF2S2, RP5-1099D15.1, CHST7, PTPRH, RP11-204C16.4, TPT1P13, AC013410.1, CPT1A, PSORS1C2, SQSTM1, NEURL3, AC091492.2, DFFA, RP13-492C18.2, BLZF2P,
RP11-191L9.5, TXNDC12, HMGB2P1, RPS6KA1, PTCD1, TIMD4, TNFSF18, SARS1, ERRFI1, ERBB3, SLC8B1, KRT8, RPL7P52, RP11-709P2.1, AC013444.1, PIP5KL1, ACTR5, CBS, BAIAP2L1, DDX31, MOCOS, HNRNPF, RP11-274J7.3, SNX9, HAVCR1,
MRGBP, SLFNL1, CCNJP2, FDX1P1, PDRG1, CXCL8, SACK1G, EEF1D, NANOGP9, DUXAP8, MRTO4, ZFP64, MRPL42P6, MOB3C, RPS3P7, BZW1P1, NFU1P2, HSPE1P26, LRP5L, RP1-169P22.2, ZC3H18, TM4SF19, RP4-803A2.2, RPS21, RP11-713C19.1,
RARRES2P6, HNRNPA1P15, CLIC4P2, AHCY, RP11-49I11.2, DRC10, HNRNPA1P50, DENND3, ARHGEF5, PGAM1P7, ZNF587P1, EFHD2, CLIC1, RP11-74C1.2, RP11-512M8.5, ERFE, TOP1MT, RPL10AP1, STK10, ATG7, ENO1, RNF166, RPSAP6, MROH6, H2AB3,
ITGB1P1, PCK2, YBX1P8, DUXAP9, SF3B3, PLEK2, ARHGEF28, CPNE2, GAPDHP61, SFTPA1, RP11-516A11.1, MED10, GPRC5D, RP11-613E4.5, RPL3P1, KRT18, RP11-95M15.2, AC010522.1, SHMT2, RP11-316K19.3, HOXD11, PRMT3, PPP1R15A, OR2A7, CTD-2186M15.1,
LAMTOR5P1, RP11-49I11.3, ELK1, SNRPB, HOXD10, ASIP, ABCC3, TAP2, SDCBP2, ESYT1, E2F4, AKIRIN1P2, RP11-361F15.5, MKNK2, KCMF1, PAX2, ADAT1, GCNT7, RPSA, RESF1, CHMP1A, TCL1B, SLC1A5, NOB1, RP11-50I19.1,
ZNF335, RBPMSLP, RBP5, HDAC1, CDC42P5, ISG20, AQP7P1, MICB, ATP6V0E1P1, PA2G4, SLC38A2, TNFRSF10A, FBLIM1, AADACL2, AC002075.3, WNT7B, TRIM7, RRP9, GRK6, PDZK1IP1, FRMD8, HORMAD1, SFTPA2, IER3, RP11-164H5.1

Transcription factor: HOXD3 (homeobox D3)
